Organism: Mus musculus
Source: Gene Ontology annotations
Aspect: biological process
Evidence codes: IEA electronic annotation

Genes annotated directly (1):
- Npy (neuropeptide Y): involved in, IEA

GO term: short-day photoperiodism
Any process that results in a change in state or activity of an organism (in terms of movement, secretion, enzyme production, gene expression, etc.) as a result of detection of, or exposure to, a day length that falls short of a particular duration known as the 'critical day length'. The critical day length varies between species. Although the term short-day is used, most species actually respond to the duration of the night, so that the response will occur when a period of darkness exceeds the number of hours defined by 24 hours minus the critical day length.
Identifier: GO:0048572
Synonyms: long-night photoperiodism; response to long-night; response to short-day
Parent terms: is a photoperiodism
